Gene list: PMC5995178-oncotarget-09-26417-s003.docx-0-RUNX1 RUNX1
Species: Homo sapiens
Database: Enrichr library Rummagene transcription factors
Study: PMC5995178
Set type: gene sets mined from supplementary tables of open-access papers
Resource: https://rummagene.com/

Genes (25):
- ALK (ALK receptor tyrosine kinase)
- BCL11B (BCL11 transcription factor B)
- BIRC3 (baculoviral IAP repeat containing 3)
- CREB3L1 (cAMP responsive element binding protein 3 like 1)
- EGFR (epidermal growth factor receptor)
- ELN (elastin)
- EWSR1 (EWS RNA binding protein 1)
- GLI1 (GLI family zinc finger 1)
- HMGA2 (high mobility group AT-hook 2)
- HSP90AB1 (heat shock protein 90 alpha family class B member 1)
- HSP90AB3P (heat shock protein 90 alpha family class B member 3, pseudogene)
- LMO2 (LIM domain only 2)
- MLLT6 (MLLT6, PHD finger containing)
- NTRK1 (neurotrophic receptor tyrosine kinase 1)
- NUMA1 (nuclear mitotic apparatus protein 1)
- PDE4DIP (phosphodiesterase 4D interacting protein)
- PDGFRB (platelet derived growth factor receptor beta)
- PTK7 (protein tyrosine kinase 7 (inactive))
- RARA (retinoic acid receptor alpha)
- RUNX2 (RUNX family transcription factor 2)
- SRSF3 (serine and arginine rich splicing factor 3)
- TMPRSS2 (transmembrane serine protease 2)
- TOP1 (DNA topoisomerase I)
- TP63 (tumor protein p63)
- YPEL5 (yippee like 5)
